C-1
Homo sapiens, Probes & Drugs

Targets (19):
- ADORA3 (adenosine A3 receptor): cellular pActivity 4.6
- AKT2 (AKT serine/threonine kinase 2): biochemical pActivity 4.64
- CYP1A2 (cytochrome P450 family 1 subfamily A member 2): biochemical pActivity 4.4
- CYP2C19 (cytochrome P450 family 2 subfamily C member 19): biochemical pActivity 5.0
- CYP3A4 (cytochrome P450 family 3 subfamily A member 4): biochemical pActivity 4.9
- PRKACA (protein kinase cAMP-activated catalytic subunit alpha): biochemical pActivity 5.22
- PRKACB (protein kinase cAMP-activated catalytic subunit beta): biochemical pActivity 5.22
- PRKACG (protein kinase cAMP-activated catalytic subunit gamma): biochemical pActivity 5.22
- PRKCA (protein kinase C alpha): biochemical pActivity 4.92
- PRKCB (protein kinase C beta): biochemical pActivity 4.92
- PRKCD (protein kinase C delta): biochemical pActivity 4.92
- PRKCE (protein kinase C epsilon): biochemical pActivity 4.92
- PRKCG (protein kinase C gamma): biochemical pActivity 4.92
- PRKCH (protein kinase C eta): biochemical pActivity 4.92
- PRKCI (protein kinase C iota): biochemical pActivity 4.92
- PRKCQ (protein kinase C theta): biochemical pActivity 4.92
- PRKCZ (protein kinase C zeta): biochemical pActivity 4.92
- PRKD1 (protein kinase D1): biochemical pActivity 4.92
- PRKD3 (protein kinase D3): biochemical pActivity 4.92
